Set: CREB1-15753290-HEK293T-human
Species: Homo sapiens
Database: Harmonizome dataset ChEA Transcription Factor Binding Site Profiles
Study: PMID:15753290
Set type: transcription factor binding site profile
Association: gene-transcription factor binding site profile associations from low-throughput or high-throughput transcription factor functional studies
Measurement: association by data aggregation

Genes (678):
AAMP, AASS, AATF, ABCB8, ABT1, ACAD8, ACBD3, ACO2, ACOX3, ACTR1A, ADAT1, ADK, AGGF1, AHCYL1, AHSA1, AIMP1, AIP, AK2, AKAP8, AKAP8L, ALS2, ANAPC10, ANKRA2, AP2A1, AP2B1,
AP2S1, AP3M1, AP4B1, APBB3, APEX1, APTX, AREL1, ARG2, ARHGEF7, ARMCX3, ATF6, ATG3, ATM, ATP5F1B, ATP6V0A1, ATP6V1E1, AUP1, AVPI1, B4GALT3, BAG6, BCAS2, BCKDHB, BCL2L2, BCL6, BET1,
BIN3, BLOC1S6, BNIP3L, BRCA1, BRCA2, BRD1, BRF2, BTG1, BTRC, BUB3, BUD23, BYSL, C1D, CALM2, CALU, CBX5, CCDC90B, CCNA2, CCNH, CCNT1, CCT6A, CCT6B, CD55, CDC23, CDC25A,
CDC45, CDC5L, CEBPZ, CENPA, CENPE, CFAP298, CHMP1B, CHMP4A, CHP1, CIAO1, CKS1B, CKS2, CLBA1, CLCN3, CLDN18, CLDND1, CLK1, CLTRN, CMC2, CNOT3, CNOT9, COG5, COPB1, COPB2, COPS3,
COPS7A, COPS7B, COPS8, CPD, CPE, CREM, CROT, CSTF1, CSTF2T, CXXC1, CYB561D2, CYP26A1, DBT, DCLRE1B, DCP1A, DCTN4, DDX10, DDX28, DDX41, DHX36, DHX38, DIS3, DLD, DLX2, DMTF1,
DNAJB11, DNAJB12, DNAJB9, DNPEP, DPM1, DSN1, ECD, EDEM3, EFCAB14, EHD4, EIF2B1, EIF2S3, EIF3I, EIF3K, EIF5, ELK1, ELL, ELOVL5, ELP2, EMD, EMG1, ENSA, ERCC5, ERG28, ETNK1,
ETV3, EXO1, EXOC4, EXOSC9, FAM216A, FANCD2, FAU, FBXO24, FBXO8, FBXW2, FDPS, FFAR2, FHIT, FOXC1, FOXD1, FOXRED1, FYCO1, GABPA, GAR1, GBF1, GDAP2, GHITM, GLA, GLI3, GMPPB,
GNAI3, GNL1, GOLGA5, GOSR1, GOT1, GPALPP1, GPANK1, GRWD1, GTF2B, GTF2E1, GTF2F1, GTF2F2, GTF2H1, GTF2H3, GTF3C1, GTPBP1, GTPBP3, GTPBP4, GTSE1, H2AC11, H2AC15, H2AC17, H2AC18, H2AC7, H2BC11,
H2BC15, H2BC17, H3-3B, H3C1, H3C2, H4C11, H4C12, H4C14, H4C2, H4C8, HADH, HBS1L, HDAC6, HELQ, HINT3, HIRIP3, HLA-B, HLTF, HMGB2, HMGCR, HNRNPA1, HNRNPA2B1, HNRNPC, HNRNPDL, HNRNPH3,
HSD17B7, HSP90AB1, HSPA13, HSPA5, HSPH1, HYAL3, IARS1, IDH3G, IDI1, IFNGR1, IFRD1, IFRD2, IFT122, IFT27, IFT57, IGHMBP2, ING3, ING4, INVS, IPPK, ISL2, KAT5, KAT7, KDM5A, KHDC4,
KIF15, KIF20A, KIF2C, KLF9, KLHL7, KNL1, KPNB1, KPTN, KRR1, LAMTOR5, LEMD3, LGMN, LHX1, LIN7A, LOXL3, LRRN1, LSM3, LUC7L, MAGOH, MAN1B1, MAP1A, MAP3K7, MAPK7, MAPK8IP1, MAPKAPK5,
MARK3, MBD4, MCM6, MCM8, MDH1, MED20, MED23, MED27, METTL1, MLF1, MMUT, MOCS3, MRPL18, MRPL2, MRPL24, MRPL37, MRPL4, MRPL46, MRPL49, MRPL51, MRPS12, MRPS14, MRPS15, MRPS18B, MRPS18C,
MRPS21, MRPS27, MRPS28, MRPS30, MRPS33, MSMO1, MTF1, MTMR4, MTR, MVD, MXD1, MYH10, MYNN, MZF1, NAGK, NAPA, NARF, NBR1, NBR2, NCBP1, NCBP2, NDC80, NDUFA6, NDUFA7, NDUFB6,
NDUFV1, NDUFV3, NELFE, NFE2L1, NFKBIB, NFKBIL1, NFS1, NFYA, NIFK, NIT1, NME1, NOAZFP, NPAT, NPHP1, NPRL2, NR2E1, NR4A3, NR6A1, NRAS, NRDC, NSDHL, NT5DC3, NUDC, NUDT2, NUDT21,
NUF2, NUFIP1, NUP54, NUP98, OGDH, OPA3, ORC5, ORC6, OSBP, OSER1, OSGEP, OTC, PAFAH2, PCDH10, PCNA, PCNP, PDE6D, PDHA1, PEMT, PEX12, PHB2, PHF20, PI4K2A, PICK1, PIGF,
PIK3R3, PITPNB, PKN2, PLAA, PLK4, PLPBP, PMAIP1, PMS1, PMS2, PMS2P1, PMVK, PNKP, POLA1, POLB, POLE3, POLG, POLR1H, POLR2K, PPAN, PPARD, PPHLN1, PPM1D, PPME1, PPP1R11, PPP1R12B,
PPP1R15B, PPP1R1A, PPP6C, PQBP1, PRC1, PRCC, PRDX5, PRKN, PRMT1, PRMT5, PRORP, PRPF31, PRPF4, PRPF6, PRPF8, PRPS1, PRR3, PSEN1, PSMA5, PSMB1, PSMB5, PSMC3, PSMC4, PSMD10, PSMD7,
PSMD8, PSME3, PSME3IP1, PTGES3, PWP1, R3HDM1, RAB11B, RAB21, RAB3A, RAB5A, RAB5B, RAB7A, RABAC1, RABGEF1, RAD51, RANGAP1, RARB, RASSF1, RB1, RBBP4, RBM15, RBM39, RBM6, RBM7, RCC1,
RECQL5, RFC2, RFC3, RFT1, RIOK1, RLF, RNF141, RNF40, RNF7, RNGTT, RNU1-2, RO60, RPA2, RPL10, RPL12, RPL18, RPL18A, RPL28, RPL31, RPL37, RPL39, RPL5, RPRD1B, RPS13, RPS14,
RPS18, RPS19, RPS20, RPS21, RPS28, RPS29, RPS5, RPS6KA5, RPSA, RRM1, RSPH1, RTF2, RTN4, RUVBL1, RWDD1, SAP30BP, SART3, SAT1, SC5D, SDF2, SDHC, SEC22A, SEC22B, SECISBP2, SEL1L,
SENP2, SEPTIN7, SERBP1, SERF2, SETDB2, SF3B2, SF3B4, SH3GL2, SKAP2, SKIC2, SKIC8, SLC25A19, SLC25A3, SLC26A6, SLC30A9, SLC31A1, SLC35A2, SLC35B1, SLC5A6, SMARCA5, SMC4, SNAPC5, SNORD43, SNORD55, SNORD60,
SNRPA, SNRPD2, SNX1, SNX5, SON, SP2, SPATA2, SPHK2, SQOR, SRA1, SREBF2, SRP19, SRP54, SRPRA, SRPRB, SRSF11, SRSF2, SRSF5, SSBP1, SSR2, SSR3, ST13, STAMBP, STK16, STRAP,
STT3A, STX18, STXBP3, SUGT1, SULT1A3, SUMO1, SUPT5H, SUPV3L1, SYNJ1, TADA1, TAF11, TAF2, TARBP2, TAX1BP1, TBP, TCERG1, TESK2, TFCP2, TFE3, TFRC, TGOLN2, THRAP3, THYN1, TIMM10B, TIMM13,
TIMM44, TLN1, TMBIM6, TMEM115, TMEM147, TMEM208, TMEM230, TMF1, TNFAIP1, TOMM70, TOP1, TOPBP1, TPP1, TPP2, TPR, TPT1, TRAIP, TRAPPC2B, TRAPPC3, TRIM26, TRIP11, TRMT112, TRMT1L, TRRAP, TRS-TGA4-1,
TSEN34, TSG101, TTC1, TUBGCP6, TXNDC9, TXNL1, U2AF1, UBAP1, UBE2B, UBE2H, UBE2N, UBE2V1, UBE4A, UBN1, UBQLN1, UCHL5, UMPS, UQCRB, USF1, USP1, USP2, USP5, USPL1, UTP14A, UTP3,
UXT, VMP1, VNN3P, VPS18, VPS45, VPS4B, VPS52, WASHC5, WBP4, WDR4, WHR1, WSB1, XRCC2, XRCC6, XRN2, ZC3H15, ZCRB1, ZDHHC3, ZFP37, ZKSCAN5, ZMYM2, ZNF10, ZNF133, ZNF146, ZNF155,
ZNF17, ZNF174, ZNF180, ZNF184, ZNF189, ZNF221, ZNF222, ZNF224, ZNF225, ZNF230, ZNF25, ZNF26, ZNF263, ZNF277, ZNF302, ZNF324, ZNF331, ZNF335, ZNF337, ZNF426, ZNF589, ZNF593, ZNF75A, ZNF76, ZNF79,
ZNRD2, ZPR1, ZSCAN32
